Organism: Mus musculus
Source: Gene Ontology annotations
Aspect: molecular function
Evidence codes: EXP inferred from experiment; IDA direct assay; IEA electronic annotation; IMP mutant phenotype; ISO sequence orthology

Genes annotated directly (2):
- Ptdss1 (phosphatidylserine synthase 1): enables, IDA PMID:10432300; IDA PMID:10938271; IMP PMID:18343815; IMP PMID:9516423; 2 more
- Ptdss2 (phosphatidylserine synthase 2): enables, IDA PMID:10432300; IDA PMID:10938271; EXP PMID:12361952; IDA PMID:23071296; 2 more

GO term: L-serine-phosphatidylethanolamine phosphatidyltransferase activity
Catalysis of the reaction: L-1-phosphatidylethanolamine + L-serine = L-1-phosphatidylserine + ethanolamine.
Identifier: GO:0106245
Parent terms: is a phosphotransferase activity, for other substituted phosphate groups
